mrna modification
Homo sapiens, Harmonizome dataset GO Biological Process Annotations 2015

The covalent alteration of one or more nucleotides within an mRNA molecule to produce an mRNA molecule with a sequence that differs from that coded genetically. (Gene Ontology, GO_0016556)

Link: http://amigo.geneontology.org/amigo/term/GO:0016556
Set type: biological process

Genes (12):
- APOBEC2 (apolipoprotein B mRNA editing enzyme catalytic subunit 2)
- METTL3 (methyltransferase 3, N6-adenosine-methyltransferase complex catalytic subunit)
- A1CF (APOBEC1 complementation factor)
- CMTR2 (cap methyltransferase 2)
- ADAR (adenosine deaminase RNA specific)
- ADARB1 (adenosine deaminase RNA specific B1)
- WTAP (WT1 associated protein)
- METTL14 (methyltransferase 14, N6-adenosine-methyltransferase non-catalytic subunit)
- DNAJB11 (DnaJ heat shock protein family (Hsp40) member B11)
- DKC1 (dyskerin pseudouridine synthase 1)
- CMTR1 (cap methyltransferase 1)
- APOBEC1 (apolipoprotein B mRNA editing enzyme catalytic subunit 1)
